Organism: Mus musculus
Source: Mouse Genome Informatics, Mammalian Phenotype annotations of single-gene genotypes
Further genes annotated only to more specific terms: 365

Genes whose perturbation gives this phenotype (47):
- Aldh1b1 (aldehyde dehydrogenase 1 family, member B1): Aldh1b1<tm1.1(KOMP)Vlcg>/Aldh1b1<tm1.1(KOMP)Vlcg> PMID:26518685
- Adcy6 (adenylate cyclase 6): Adcy6<tm1Hkh>/Adcy6<tm1Hkh> PMID:18071070
- Plcl2 (phospholipase C-like 2): Plcl2<tm1Tta>/Plcl2<tm1Tta> PMID:14517301
- Tusc2 (tumor suppressor 2, mitochondrial calcium regulator): Tusc2<tm1Avi>/Tusc2<tm1Avi> PMID:28351997
- Slc24a2 (solute carrier family 24 (sodium/potassium/calcium exchanger), member 2): Slc24a2<tm1Jlyt>/Slc24a2<tm1Jlyt> PMID:16407245
- Stac3 (SH3 and cysteine rich domain 3): Stac3<tm1a(KOMP)Wtsi>/Stac3<tm1a(KOMP)Wtsi> PMID:23818578
- Plce1 (phospholipase C, epsilon 1): Plce1<tm1Avsm>/Plce1<tm1Avsm> PMID:21041529
- Ptk2b (PTK2 protein tyrosine kinase 2 beta): Ptk2b<tm1Okig>/Ptk2b<tm1Okig> PMID:17698736
- Stim1 (stromal interaction molecule 1): Stim1<Gt(RRS558)Byg>/Stim1<Gt(RRS558)Byg> PMID:18559454
- Ryr1 (ryanodine receptor 1, skeletal muscle): Ryr1<tm2.1Alle>/Ryr1<tm2.1Alle> PMID:17122579; Ryr1<tm2.1Alle>/Ryr1<+> PMID:17122579; Ryr1<em1Zor>/Ryr1<em2Zor> PMID:31044239; 1 more
- Trpm4 (transient receptor potential cation channel, subfamily M, member 4): Trpm4<tm1.1Mfre>/Trpm4<tm1.1Mfre> PMID:17293867
- Nfkb1 (nuclear factor of kappa light polypeptide gene enhancer in B cells 1, p105): Nfkb1<tm1Bal>/Nfkb1<tm1Bal> PMID:16571762
- Cryba1 (crystallin, beta A1): Cryba1<tm1a(EUCOMM)Hmgu>/Cryba1<tm1a(EUCOMM)Hmgu> PMID:26863613
- Lrp5 (low density lipoprotein receptor-related protein 5): Lrp5<tm1Jsak>/Lrp5<tm1Jsak> PMID:12509515
- Tmtc4 (transmembrane and tetratricopeptide repeat containing 4): Tmtc4<tm1(KOMP)Vlcg>/Tmtc4<tm1(KOMP)Vlcg> PMID:30188326
- Tmco1 (transmembrane and coiled-coil domains 1): Tmco1<em1Smoc>/Tmco1<em1Smoc> PMID:27212239; Tmco1<tm1Tsta>/Tmco1<tm1Tsta> PMID:29467381
- Limch1 (LIM and calponin homology domains 1): Limch1<em1Coop>/Limch1<em1Coop> PMID:36977593
- Catsper1 (cation channel, sperm associated 1): Catsper1<tm1Clph>/Catsper1<tm1Clph> PMID:11595941
- Cacna1s (calcium channel, voltage-dependent, L type, alpha 1S subunit): Cacna1s<tm1.1Arte>/Cacna1s<tm1.1Arte> PMID:26965373
- Ank1 (ankyrin 1, erythroid): Ank1<tm1Vso>/Ank1<tm1Vso> PMID:25354526
- Enpp1 (ectonucleotide pyrophosphatase/phosphodiesterase 1): Enpp1<asj-2J>/Enpp1<asj-2J> PMID:25479107
- Trpv5 (transient receptor potential cation channel, subfamily V, member 5): Trpv5<tm1Bind>/Trpv5<tm1Bind> PMID:14679186
- Tmem38b (transmembrane protein 38B): Tmem38b<tm1Hta>/Tmem38b<tm1Hta> PMID:19515693
- Pthlh (parathyroid hormone-like peptide): Pthlh<tm1Fbe>/Pthlh<tm1Fbe> PMID:8938591
- Dnm2 (dynamin 2): Dnm2<tm1.1Ics>/Dnm2<+> PMID:27870637
- Plcb3 (phospholipase C, beta 3): Plcb3<tm1Dwu>/Plcb3<tm1Dwu> PMID:11145744
- Mtmr14 (myotubularin related protein 14): Mtmr14<tm1Ckq>/Mtmr14<tm1Ckq> PMID:30412589
- Pkn1 (protein kinase N1): Pkn1<tm1Ajmc>/Pkn1<tm1Ajmc> PMID:29045568
- Gdap1 (ganglioside-induced differentiation-associated-protein 1): Gdap1<tm1.2Geno>/Gdap1<tm1.2Geno> PMID:25860513
- Mrln (myoregulin): Mrln<em1Eno>/Mrln<em1Eno> PMID:25640239
- Atp2b2 (ATPase, Ca++ transporting, plasma membrane 2): Atp2b2<dfw>/Atp2b2<dfw> PMID:17234811; Atp2b2<tm1Ges>/Atp2b2<tm1Ges> PMID:16529873
- Slc39a2 (solute carrier family 39 (zinc transporter), member 2): Slc39a2<tm1Gka>/Slc39a2<tm1Gka> PMID:17506078
- Cisd2 (CDGSH iron sulfur domain 2): Cisd2<Gt(XS0445)Wtsi>/Cisd2<Gt(XS0445)Wtsi> PMID:22343142
- Cacna1c (calcium channel, voltage-dependent, L type, alpha 1C subunit): Cacna1c<tm2.1Wac>/Cacna1c<tm2.1Wac> PMID:25368181
- Slc26a4 (solute carrier family 26, member 4): Slc26a4<tm1Egr>/Slc26a4<tm1Egr> PMID:17200157
- Ptger4 (prostaglandin E receptor 4 (subtype EP4)): Ptger4<tm1.2Matb>/Ptger4<tm1.2Matb> PMID:16303601; Ptger4<tm1.2Matb>/Ptger4<+> PMID:16303601
- Kcnh6 (potassium voltage-gated channel, subfamily H (eag-related), member 6): Kcnh6<em1Jkya>/Kcnh6<em1Jkya> PMID:30590050
- Rapgef4 (Rap guanine nucleotide exchange factor (GEF) 4): Rapgef4<Gt(OST450264)Lex>/Rapgef4<Gt(OST450264)Lex> PMID:21041529
- Atp2a2 (ATPase, Ca++ transporting, cardiac muscle, slow twitch 2): Atp2a2<tm1Ges>/Atp2a2<+> PMID:10970890; Atp2a2<tm1Fwuy>/Atp2a2<tm1Fwuy> PMID:11679415; Atp2a2<tm1.1Raco>/Atp2a2<+> PMID:24920669
- Cacnb3 (calcium channel, voltage-dependent, beta 3 subunit): Cacnb3<tm1Acv>/Cacnb3<tm1Acv> PMID:12920136
- Jph4 (junctophilin 4): Jph4<tm1Hta>/Jph4<tm1Hta> PMID:26929330
- Orai1 (ORAI calcium release-activated calcium modulator 1): Orai1<Gt(XL922)Byg>/Orai1<Gt(XL922)Byg> PMID:26969191
- Cpeb3 (cytoplasmic polyadenylation element binding protein 3): Cpeb3<tm1.2Yshu>/Cpeb3<tm1.2Yshu> PMID:24155305
- Gy (gyro deletion region): Gy/Y PMID:8266820
- Cacna1d (calcium channel, voltage-dependent, L type, alpha 1D subunit): Cacna1d<tm1Hssh>/Cacna1d<tm1Hssh> PMID:11581302; Cacna1d<tm1Jst>/Cacna1d<tm1Jst> PMID:10929716
- Calr (calreticulin): Calr<tm1Mlk>/Calr<tm1Mlk> PMID:10085286
- Dmpk (dystrophia myotonica-protein kinase): Dmpk<tm1Rdd>/Dmpk<tm1Rdd> PMID:15598648

Phenotype: abnormal calcium ion homeostasis
anomaly in the processes involved in the maintenance of an internal equilibrium of calcium ions within the body or between a cell and its external environment
Identifier: MP:0004231
Parent terms: is a abnormal ion homeostasis
Child terms with annotated genes: calcinosis (8); abnormal renal calcium reabsorption (4); abnormal B cell calcium ion homeostasis (14); abnormal calcium level (356)
